# Oocyte-Specific Gene Mutations in Primary Ovarian Insufficiency

Organism: Homo sapiens
Source: Enrichr library Elsevier Pathway Collection
Set type: genes taking part in a curated pathway
Resource: http://www.transgene.ru/disease-pathways/

Genes (16):
BMP15, FIGLA, GDF9, H1-8, KIT, LHX8, NOBOX, POU5F1, SOHLH1, SOHLH2, STRA8, TCF3, ZAR1, ZP1, ZP2, ZP3
